# satellite DNA binding

Organism: Homo sapiens
Source: Gene Ontology annotations
Aspect: molecular function
Evidence codes: IEA electronic annotation; NAS non-traceable author statement; TAS traceable author statement

Binding to satellite DNA, the many tandem repeats (identical or related) of a short basic repeating unit; many have a base composition or other property different from the genome average that allows them to be separated from the bulk (main band) genomic DNA.

Genes annotated directly (5):
- CENPB (centromere protein B): enables, NAS PMID:1893793
- CFDP1 (chromatin remodeling protein CFDP1): enables, IEA
- MBD2 (methyl-CpG binding domain protein 2): enables, TAS PMID:9774669
- MBD4 (methyl-CpG binding domain 4, DNA glycosylase): enables, TAS PMID:9774669
- MLH3 (mutL homolog 3): enables, TAS PMID:10615123

Identifier: GO:0003696
Parent terms: is a sequence-specific double-stranded DNA binding
